Organism: Homo sapiens
Source: Enrichr library Rare Diseases AutoRIF ARCHS4 Predictions
Set type: genes associated with a disease
Resource: https://amp.pharm.mssm.edu/geneshot/

Genes (200):
ABCD1, ABHD12, ACOD1, ACP2, ACP5, ADORA2A, AMPD3, ARHGAP31, ARPC1B, BCAP31, BCL3, C1QA, C1QC, C3AR1, CAPG, CAPZB, CCL2, CCL3, CCL3L1, CCL3L3, CCR5, CCRL2, CD14, CD163, CD274,
CD4, CD40, CD63, CD68, CD84, CDKN1A, CEBPB, CHMP4B, CLCF1, CLEC5A, CMKLR1, COXFA4L3, CREG1, CSF1R, CST3, CSTB, CTSA, CTSB, CTSD, CTSH, CTSL, CTSZ, CXCL16, CXCL3, CYP27A1,
CYP27B1, DHX58, DPP7, DRAM1, ECM1, EHD1, EMILIN2, EMP3, ENG, FCER1G, FCGRT, FERMT3, FFAR3, FLVCR2, FOLR2, FPR3, FTH1, FTL, FUCA1, GGTA1P, GLA, GM2A, GPR132, GPR137B, GPR84,
GPX1, GRAMD1A, GRINA, GRN, GSTO1, HEXB, ICAM1, IER3, IFI30, IFI35, IL10, IL15RA, IL1B, IL1RN, IL27, INSIG1, IRAK2, IRF5, ITGB2, KCNN4, KMO, LACTB, LAMP1, LGMN, LHFPL2,
LILRB2, LILRB4, LILRB5, MAN2B1, METRNL, MGAT1, MMP19, MMP9, MOB3C, MS4A4A, MSC, NEURL3, NFKB1, NFKB2, NFKBIE, NINJ1, NIPAL4, NPC2, NPL, NR1H3, NUCB1, OASL, OAZ1, OLFML2B, OSCAR,
PFKFB3, PI4K2A, PIK3R5, PILRA, PIM3, PKD2L1, PLA2G7, PLAUR, PLD3, PLEKHM2, PLEKHO1, PLEKHO2, PPIF, PSAP, PSTPIP2, PTGS2, PTPN1, RAB20, RAB31, RAB7B, RASL11A, RELB, RGL1, RGS10, RNASE1,
RNF19B, RNH1, RP11-295K3.1, SEMA6B, SERPINB2, SIGLEC1, SIGLEC9, SIRPA, SLAMF1, SLAMF7, SLAMF8, SLC15A3, SLC26A11, SLC2A6, SLC43A2, SLC43A3, SLC49A3, SMIM3, SMOX, SOCS1, SOCS3, SPHK1, SPSB1, SQOR, SRC,
STAB1, STX11, TICAM1, TMBIM1, TMEM51, TNFRSF1B, TNFSF9, TNIP1, TNIP3, TOM1, TPP1, TPRA1, TRAF1, TREM2, TRIP10, TRPV2, TSPAN33, TSPAN4, TSPO, TYMP, TYROBP, UNC93B1, VAC14, VSIG4, ZC3H12A

Gene list: Pseudomonas stutzeri infections
